GO term: U2 snRNA binding
Species: Rattus norvegicus
Database: Gene Ontology annotations
Description: Binding to a U2 small nuclear RNA (U2 snRNA).
Identifier: GO:0030620
Parent terms: is a snRNA binding
Aspect: molecular function
Evidence codes: IBA biological aspect of ancestor; IEA electronic annotation; ISO sequence orthology

Genes annotated directly (4):
- Snrpa1 (small nuclear ribonucleoprotein polypeptide A'): enables, IEA; IBA
- Sf3b3 (splicing factor 3b, subunit 3): enables, IBA
- Ro60 (Ro60, Y RNA binding protein): enables, ISO
- Isg20 (interferon stimulated exonuclease gene 20): enables, IEA; ISO
